Cell type: Upper layer cell, Prefrontal cortex
Species: Homo sapiens
Database: CellMarker 2.0
Papers: Regulation of prefrontal patterning and connectivity by retinoic acid. Nature 2021 (PMID 34599305)
Tissue: Prefrontal cortex
Condition: normal

Marker genes (2):
- CUX1 (cut like homeobox 1): experiment (PMID 34599305)
- POU3F2 (POU class 3 homeobox 2): reported as BRN2; experiment (PMID 34599305)
